# ZC3H7A human tf ARCHS4 coexpression

Organism: Homo sapiens
Source: Enrichr library ARCHS4 TFs Coexp
Set type: genes whose expression correlates most with the named gene across public RNA-seq samples
Resource: http://amp.pharm.mssm.edu/archs4

Genes (299):
BTF3P5, AC025750.7, POU5F2, SLAMF6, MPP7, VWCE, PNLIPP1, MIA-RAB4B, SRSF5, RP11-615I16.1, RP5-1198O20.5, RP11-77H9.1, POLN, EVA1C, NPM1P9, NPM1P52, RPS24P16, TRBV28, FANCF, PA2G4, RP11-6C10.1, PDGFD, TRAT1, PIAS1, GDF5-AS1,
FRG2, MTM1, CNTRL, FRG1FP, HSP90AB4P, NPM1P13, C1orf52, RP11-14K2.1, TDG, RP11-256G5.1, USP3, P4HA3, CATSPERB, TRERF1, RPL8P2, AC145141.1, TRGC1, HELQ, DNAAF6, CTDSPL2, RPL29P22, PRDM10, MTND1P9, TOX, RP4-535B20.2,
RPL21P12, CTD-2568A17.1, DARS2, ANKHD1-EIF4EBP3, CFL1P5, CCNB3P1, BEST4, CNOT6, RPL7P45, AC093106.4, TAP1, AC013470.8, SEL1L, TMEM256P2, CTSLP2, ANKRD30BP2, IPO8, FBXL3, ARMC1, RPL21P65, OTULIN, DUSP16, RP4-738P11.3, NPM1P22, TRGV10,
FRG1JP, RASAL3, TBC1D3L, CH17-8C20.5, IFI27L1, TNFAIP8, LEO1, ADA2, ERP27, ATM, RPS23P9, TTLL2, FBXO7, LIPJ, POGZ, TC2N, AP006285.2, RP11-883G10.1, VPS54, PYROXD1, PDCD4, RPL3P11, GIMAP6, U2AF1L4, CARD17P,
UTP14C, RABL3, AKIP1, RP3-468K18.5, IRF2, PARP9, BRD7P1, MSANTD1, PRXL2C, HACD4, DPF2, DRC9, RP11-438P9.1, FNBP1, BLOC1S5, SUGT1P3, AL358852.1, ADAM3A, BRD7, OR11K1P, AC087650.1, DPP8, TRGC2, RP11-428J1.2, PXK,
EXOSC10, GPR155, CASP1P2, FRG2C, LEKR1, UHMK1, RPS10P20, RP11-503N18.5, TRAF6, NOTO, PGCKA1, LMO7DN, DNM1P46, GRAMD1C, PRICKLE3, ATG12, RP11-603J24.9, ZBTB21, MAP3K4, RP11-153M7.3, RP11-451M19.2, AP1S3, AC008565.1, RP11-231P20.2, TEX13C,
BTBD6, KLRG1, RPL23AP19, ARHGEF15, RP5-1000K24.2, GS1-124K5.2, BRF1, ZNF226, AC007041.2, RPL35P9, MAGEE1, PSMB10, CLEC17A, WHAMM, PPP4R3A, NDRG3, GCKR, SLC38A9, CTD-2651B20.2, ASMT, RP11-525E9.1, F8A3, CCT6A3P, CBLB, TRAPPC2L,
AD000671.6, POLR3GL, GAPDHP76, TP53, CARD16, HNRNPA1P47, LRRN4CL, EEF1A1P36, RP11-51L5.2, SYNE2, CELF1, MTCO1P24, RNF135, CCDC142, MAP3K1, AP006285.1, CNOT10, ANO9, TRIM38, WBP1L, C2orf81, SIGLEC11, H4C16, PRKCH, ACBD4,
MOB3A, BRD7P5, IPO7P1, DCAF7, CCDC12, RP11-152C15.1, CEACAM8, RP11-3K24.2, AOC4P, EBAG9, GLT8D2, FBXL6, AC006026.1, RP11-398J16.1, GRM6, CCT6A2P, RP1-274L7.4, TNFAIP3, EPHX4, RP11-568J23.1, RANBP6, LRRC74B, GIPR, NPAP1, AC068044.1,
OR6R2P, ILF2P1, BBIP1, AL049758.2, TAPBPL, AC017081.3, NOS2P3, FAF2, AC012354.8, LPCAT4, DNTTIP2, SRP54-AS1, INSL6, SKP1, AC005042.2, SPATA1, NTN5, TMEM220, RPL7AP11, CLEC4C, ADAR, PELI1, TPRG1, UTP23, EFCAB3,
MRPS31, DDX5, REDIC1, XPOTP1, MRPL53, RPL21P132, RPL21P1, SPMIP11, ZNF726, RP11-15G8.1, ZFP62, RP3-452M16.1, RP11-342F17.2, AC017081.1, POMK, RPL23AP73, RPS4XP5, CASP1, AC006461.2, LYSMD1, RPL21P103, ADAMTSL2, SARM1, UGT2A1, SNRPCP4,
ASCC1, AP000354.2, FRG1HP, RFTN1, FASTKD4, HMGB1P16, LATS1, BTF3P7, AC009506.2, AC019084.7, USP14, LSG1, SGSH, PSMD10P2, IZUMO1, ZNF701, AP1B1P1, RPS23P10, CTD-2518G19.1, AC074117.13, YIPF6, MED6, UBTFL11, ARHGAP25
